# abolished glutamate-cysteine ligase activity

Organism: Schizosaccharomyces pombe
Source: PomBase single-locus phenotype annotations

A molecular function phenotype in which glutamate-cysteine ligase activity is absent.

Genes whose perturbation gives this phenotype (1):
- gcs1 (glutamate-cysteine ligase Gcs1): gcs1-MN70 (unknown, Not assayed or wild type, Enzyme assay data) PMID:2894829

Identifier: FYPO:0002854
Synonyms: glutamate-cysteine ligase activity abolished
Parent terms: is a abolished catalytic activity; is a abnormal glutamate-cysteine ligase activity
